Organism: Homo sapiens
Source: ChIP-Atlas target genes
Method: ChIP-seq peaks within 1 kb of the transcription start site, averaged over public experiments; at most 1,000 genes are listed

Genes ranked by mean peak score (1000):
MTRNR2L2, MTRNR2L8, USP31, CAP2, ENOSF1, DMRT2, LAMC1, RGPD2, RGPD1, CHPT1, ADAMTSL5, GREB1, CCDC88C, MANEAL, PCYT1A, TUBD1, RPS6KB1, MCF2L, NAPEPLD, NCOA3, PSMD6, PFDN4, EIF2D, LEMD2, DOK7,
ECT2, TRIM37, APPBP2, MORF4L1, ARFGEF2, HEATR6, KMT2A, ZNF217, DECR1, POLR2J3, RPS6KL1, SPTBN4, BLVRB, TFF1, MAPK6, FKBP4, FBP1, UPF1, RBBP8NL, CASP7, YY1, BRI3BP, SUGP2, ARMC6, GAS6,
SCML1, PDZK1, SIRT4, SAXO2, EFL1, FAM227B, DTWD1, GRAMD1A, CSDE1, TXNDC15, HIPK1, AFF1, THOC3, NELFCD, KIF21A, HEMK2, PPM1D, TEX14, RAD51C, TBX2, TMEM229B, PLEKHH1, RNF223, PRKCSH, ODAD3,
RGS10, VPS35L, BCAS4, AKAP1, SIKE1, TRIB1, TRIM33, PRMT2IP, XPO6, CABLES2, PARD6B, SPPL2A, HSPE1-MOB4, HSPE1, HSPD1, DNPEP, CRTC1, CXXC1, ANKRD26, TSR3, GNPTG, ACTN4, SYPL1, NAB2, RABIF,
RAB35, ANKRD2, ZC3H6, USP32, THOC7, ATXN7, FBXL18, FBXO31, DNAJA3, GTF2IRD2B, KMT2E, RNFT1, CNBP, POLR2J, CYP1B1, RPRD2, STX16, SLC30A1, SPG7, RRP15, TPD52L1, SAYSD1, ATXN7L2, TOR1A, PTMA,
RNF32, DRAP1, C11orf68, VWA2, ADI1, CST6, AP4E1, MAP1LC3B, MT2A, SLC25A24, WDR74, METTL3, SMARCA4, USP10, SFSWAP, ATXN2L, TTC39A, OPA1, FARSA, EIF3E, ANXA9, RBM17, HMGB1, NCOA1, FGFBP2,
YEATS4, SLX4IP, LATS1, LRCH3, ANP32E, PCIF1, B4GALT7, MYL12B, SLC27A2, GABPB1, S100A13, CHTOP, PMPCB, MYZAP, GCOM1, ENTPD6, MICU2, CCDC174, PAXIP1, HNRNPUL1, VPS26C, CDK5RAP2, STRN4, FKRP, EIF5,
CLASP2, MYO5C, FMN1, EHMT1, TMEM168, MDM4, PREX1, RAB22A, CRK, LEO1, PRR14, TRA2B, TCIRG1, LRRC58, TYW2, THEM4, HOMER2, SHANK2, RCOR3, FAM222B, HEXIM2, STK32C, LRRC27, UBE3B, ARPP19,
LOC100289561, EEF1AKMT4-ECE2, EEF1AKMT4, ALG3, SZRD1, NR1H3, ACP2, SPRTN, EXOC8, BCAS1, RPP38, NOP53, HASPIN, ATP13A1, ZNF747, DCLRE1B, AP4B1, ACSF3, ZFYVE28, CFAP99, PSKH1, GTF3A, UNKL, LUC7L2, DDX5,
MRS2, LYSMD2, PGLYRP2, LSMEM1, DMXL2, XRCC5, ZNF350, ZNF346, PRELID3B, AP5S1, TOR1AIP1, DMTF1, MICOS10-NBL1, MICOS10, STRIP1, WWOX, MLST8, ESD, N4BP3, LOC100287896, LIPT2, NOTCH2NLC, POLA2, NBN, PDRG1,
RAD23A, CAMLG, NELFA, GRHL2, RNF114, RNF139, XRCC2, ABCF3, CRADD, THAP5, DNAJB9, TRIP4, EBAG9, KMT5B, DPY19L4, DDX39B, SPPL2B, LSM7, C8orf33, VPS52, RPS18, ERN1, DHX9, TMED9, BNIP3,
COPS6, CENPBD1P, MPHOSPH6, RBM33, DDX6, KEAP1, RBM48, PEX1, DYNC2I2, NR3C1, MYO5A, KNTC1, SLC25A36, FAM220A, WDR53, FBXO45, CHD1L, NAGPA, C1orf174, NPRL3, CPSF1, MRPS35, KRR1, FZD1, UBE3C,
ATR, SAR1B, RAB7A, CASD1, PARD3, CEP350, TRIM13, LRWD1, ALKBH4, WWP1, GRINA, LRP12, C1orf53, CCDC124, PUS7, ATP5MC2, TPTE, MRPL39, SKA1, IMMP2L, ZNF385B, PRRC2A, BANP, TM9SF4, SRI,
OVOL2, HEXA, CCDC59, SUMF1, RHOH, SEMA3C, PROSER1, NHLRC3, INTS15, TRPM7, PHC3, HACD2, VILL, TMEM101, NSA2, GFM2, FAM204A, ZNF592, TOLLIP, PIGX, CEP19, RPL13A, NUP107, ZNF585A, SRSF3,
BCAP29, FRA10AC1, GADD45GIP1, CIRBP, NPM1, DSTYK, NR0B2, SMIM30, PRKAB2, ATP6V0E2, USP21, C10orf88, MORN4, MCL1, ZSCAN9, VPS28, NBPF1, TSEN15, MYL12A, KIF5B, ZNF484, POFUT1, PLAGL2, EPC1, ZBED5,
PBLD, HNRNPH3, FBXO34, BRIP1, PON2, XXYLT1, RUFY1, PEX3, ADAT2, H2AX, FAM133B, AKAP9, LAD1, MOB2, MTHFSD, YPEL2, NRAS, MTHFS, XBP1, TERF2IP, KARS1, SLC35A4, APBB3, ATP5F1A, MTRNR2L9,
ZNF764, TATDN1, NDUFB9, SFT2D3, RAD21, CMTR2, HNRNPA3, WASHC5, RNF130, NSMCE2, OAZ3, MRPL9, DNPH1, ORC5, DUS4L-BCAP29, DUS4L, COG5, SCFD1, DMPK, CNOT6, ADNP, EPC2, RCE1, RRM1, NKIRAS2,
PTPA, CRAT, ACP6, NOTCH2NLB, MOK, CBLL1, CAPZA2, RRP1, EIF4G1, RPLP1, KDM2A, PPP4R3A, KRT18, ZC3HC1, PHF14, MRPL3, ZNF12, SYNM, MAML1, VEZF1, RAB40C, TSPAN10, NPLOC4, VPS50, HEPACAM2,
FMC1-LUC7L2, FMC1, ZNF76, MED25, KLHL12, KMT2C, ZC3H14, VPS9D1, PRMT6, CCDC12, SRSF1, RACK1, USP8, TUFT1, SLX4, PAPOLA, IBA57, BCAS3, CRBN, SNAP47, LYPLAL1, JMJD4, ACIN1, ABCA3, SRSF2,
NRF1, MFSD11, ZNF783, RMDN1, NPAS4, CRKL, WASHC2A, SELENOT, PPFIA4, VPS26B, NCAPD3, H4C15, H4C14, WIPI2, CCDC71L, PARL, ZMYND8, SRSF5, PSMC5, PRMT2, PPP6R1, FTSJ3, SYNE3, NOM1, MTDH,
JUND, BTBD2, PHF12, SCYL3, SLC26A4, ONECUT1, CYC1, CNNM2, TBC1D14, MCRS1, EEF1AKMT1, RNF144A, RINT1, NOB1, FLYWCH1, SMARCD2, SKIL, MEF2A, SFPQ, ABTB1, ZNF398, PTK2, PFN2, KAT6A, SLX9,
RBM28, NAA16, MTRF1, CIAO3, TMOD3, NDUFA12, C15orf40, USF1, STX18, SLC25A42, CYP4F11, SNX18, NOL11, H2BC4, H2AC6, CTNNB1, TPGS1, PCCB, COMT, BAGE4, BAGE3, BAGE, CCDC90B, UCHL5, TFAP2C,
RO60, PTDSS1, PDE4DIP, OTUD7B, MTERF3, ZNF185, VIRMA, SIPA1L1, SHLD2, GLUD1, WDR4, NDUFS3, MT1X, KBTBD4, DDRGK1, CPEB4, CLK1, NAPG, NAIP, CSRP1, ATP5MF-PTCD1, ATP5MF, PREB, SPHK2, POLE4,
OXR1, FBXO21, BATF, NIPSNAP2, YWHAE, CYP51A1, LSG1, KAT7, ZNF785, POLG2, RMND5B, C1QTNF6, TACO1, KDM3A, MNAT1, FAM219B, CSTF1, AURKA, RCN2, MAT2A, KANSL2, PAFAH1B1, GLRX3, TBC1D17, AKT1S1,
SMAD2, RNF19A, PEPD, FBXL13, CHD1, ARMC10, RBM4B, LAMP1, PRELID3A, BRWD1, NDUFAF6, ANKAR, TARS3, SSBP2, XPO5, POLH, MRPL44, NR2C2, NDUFB1, CPSF2, TMEM41A, NCOA5, BMS1, ARHGEF1, RNF6,
SRP68, LSM5, NDUFS2, MED28, LRATD2, ENGASE, BLTP3B, PUF60, ASH1L, SRRM3, PSMB4, NUCKS1, ATXN7L1, GPHRA, ATE1, TP53I3, PIGH, GTF2IRD2, CCZ1B, AARS2, PTCD1, ELOF1, CPSF4, USPL1, BBS1,
TAF1C, CEP15, AP3S2, EXOSC2, CCNT2, ZNF280D, USP15, TCF25, RGS19, PPP1R12B, PDXDC1, OPRL1, MRPL40, HIRA, DNAJC7, ABL2, ZNF2, TOB1, SARS1, RNF115, POLR3C, NOTCH2NLA, SNRPE, IMPACT, DDX59,
APC, LRRC37A3, SLC39A13, KIF22, ANKRD36C, MBNL1, CDK18, BNIP1, SEC62, MTCH2, LSM14A, CCDC167, SMG8, DIP2B, ASNSD1, ASDURF, ATG4D, SLC24A1, INTS14, OSBPL6, ADCK1, THAP7, MRPL21, IGHMBP2, ZMYM5,
NBPF12, LRBA, ZNF282, SNX5, OARD1, NFYA, MGME1, EXOSC8, ZNF143, ZFC3H1, THAP2, TBK1, DNAJC30, CDC42BPB, BUD23, MRPS28, MAZ, ASNS, TOP6BL, ATAD2, ZBTB4, POLR2A, FBXO38, MCU, ALDH3B2,
SIRT1, ZXDC, PIAS3, MRPS14, CPNE3, TMBIM4, SRCAP, LOC730183, DYNC2I1, DSN1, DDX1, ZNF23, RBBP5, DEDD, ADARB1, GTF3C6, HNRNPH1, BCAR1, XRRA1, SPCS2, PRSS27, TNIP2, ZFP62, LMF1, SSBP1,
CYP24A1, SDHA, CCDC127, PITPNB, FAM171A2, ZNF316, ZDHHC7, TMEM91, TBL3, BMP7, B9D2, TTC17, LYPD6B, GNA13, ELAPOR2, RIMOC1, RPS6KA4, PTBP1, ZC3H8, CXXC5, AMZ2, ZNF778, POLR3B, GABPB2, AZIN1,
MBTPS2, FZD6, DTX2, UBE2K, WDR48, SCN11A, PHAX, ALG1, TMEM65, SLC39A10, GNPNAT1, MRPS23, GDI1, E2F6, CCNQ, ATP13A3, NDUFV3, LY6E, BLOC1S4, RAP2B, PALB2, DCTN5, MAP2K5, LRPAP1, BPTF,
RAF1, ABCD4, TIGD5, NEURL2, EEF1D, CTSA, PPIA, NDUFAB1, ACBD6, SPNS1, PSMC3, GTF2H2C_2, KRT8, TFRC, PAGR1, ZNF248, ATOSA, TIPARP, TRAPPC9, TBL2, RBSN, IQCH, HNRNPA1, CLTC, CBX5,
AAGAB, SIN3B, COX19, USF3, EIF4B, CPSF6, C8orf58, RABL2A, ELOB, TRIAP1, TMEM131, NUB1, TNRC6A, MED23, CLK4, C8orf76, NELFB, LMAN2, HSP90AA1, GAPDH, EPS15L1, BCAS2, UBE2V1, RSF1, RPS6KA2,
POR, NEBL, KLC1, GATAD1, AKAP10, AAMDC, KATNBL1, ACTR8, ZNF688, VASN, NFAT5, DCLK1, UMPS, RFC2, CUEDC1, MRPL48, INTS1, FAM20B, CALM1, TXNRD3, ADPGK, UBN2, TRAM2, TBXA2R, UNC119B,
TDRD5, RAB12, MALT1, ZNF507, ZCCHC4, SRPRB, MRPS21, MAP2, EPS8, COQ2, CERS2, ZYG11B, PSMD4, DLD, ANKRD46, ZNF148, NGRN, MTERF1, ANKRD40, ADSS1, ZNF740, MRPS5, EIF4G2, CSAD, COMMD2,
WASHC2C, NFKBIA, VAMP2, TGFBRAP1, TAF8, SRSF10, RAB37, PWWP2A, TMOD2, RBM8A, PAIP1, PPP5D1P, NAA50, GNAS, FUT4, CDC73, CALM3, ATP6V1A, KCTD11, INSIG1, CNIH1, NFKBIZ, KRT19, GTF2H2, FAM91A1,
CHFR, OASL, NRBP1, NFRKB, FBXL5, ARIH1, ZNF696, SPIC, RBM12B, GTF2H2C, BAIAP2L1, AMZ1, TIMM22, RPS7, NTAQ1, GTF3C5, DNAJB6, YIPF2, TIMM29, IMP4, FAM53C, CNOT2, CDC25C, VMA22, TAX1BP3,
OXA1L, EMC6, TRMO, METTL25B, ISG20L2, H4C8, TSSK6, NDUFA13, DYNLL2, DDX18, SEC13, PRRC2B, NOTCH2, DHCR7, ZNF524, RPS3, INTS5, FKBP3, FIZ1, DPP8, ATP6V1C1, PCMTD2, FDXR, DNAJB1, ATG14,
TPD52L2, TDRD7, SETD5, SARAF, PRPF39, ATP8B1, SRR, SMG6, PPP1CC, CCDC50, BRAF, ZNF425, VPS11, RASEF, RANBP17, PCNX1, FAM24B, ARNT, TSFM, SETD2, PRKAR1A, DNAJC19, ZNF621, PRUNE1, MINDY1

Factor: NCAPG (non-SMC condensin I complex subunit G)
